Organism: Mus musculus
Source: RegNetwork

Targets (20):
- Ddx20 (DEAD box helicase 20)
- Dzip3 (DAZ interacting protein 3, zinc finger)
- Gps2 (G protein pathway suppressor 2)
- Hdac3 (histone deacetylase 3)
- Nr1h3 (nuclear receptor subfamily 1, group H, member 3)
- Nr1i3 (nuclear receptor subfamily 1, group I, member 3)
- Nr6a1 (nuclear receptor subfamily 6, group A, member 1)
- Nrip1 (nuclear receptor interacting protein 1)
- Patz1 (POZ (BTB) and AT hook containing zinc finger 1)
- Pik3r1 (phosphoinositide-3-kinase regulatory subunit 1)
- Rara (retinoic acid receptor, alpha)
- Rnf41 (ring finger protein 41)
- Siah2 (siah E3 ubiquitin protein ligase 2)
- Sin3a (SIN3 transcription regulator family member A)
- Sirt1 (sirtuin 1)
- Tbl1x (transducin beta like 1 X-linked)
- Tbl1xr1 (Tbl1x/y related 1)
- Thra (thyroid hormone receptor alpha)
- Thrb (thyroid hormone receptor beta)
- Zbtb7c (zinc finger and BTB domain containing 7C)

Regulator: Ncor1 (nuclear receptor co-repressor 1)
